Organism: Homo sapiens
Source: Alliance of Genome Resources disease annotations
Evidence codes: IEA electronic annotation

Associated genes (5):
- GSR (glutathione-disulfide reductase): marker via orthology, IEA based on Gsr (Rno)
- GPX2 (glutathione peroxidase 2): marker via orthology, IEA based on Gpx2 (Rno)
- NOS2 (nitric oxide synthase 2): marker via orthology, IEA based on Nos2 (Rno)
- IL6 (interleukin 6): marker via orthology, IEA based on Il6 (Rno)
- TNF (tumor necrosis factor): marker via orthology, IEA based on Tnf (Rno)

Disease: alcoholic gastritis
Identifier: DOID:8680
Synonyms: alcoholic gastritis, with hemorrhage; alcoholic gastritis, without mention of hemorrhage
Parent terms: is a gastritis
